Organism: Aspergillus nidulans FGSC A4
Source: Gene Ontology annotations
Aspect: molecular function
Evidence codes: IEA electronic annotation

Genes annotated directly (1):
- ANIA_04993 (peptide alpha-N-acetyltransferase MAK3): enables, IEA

GO term: protein N-terminal-methionine acetyltransferase activity
Catalysis of the reaction: acetyl-CoA + N-terminal L-methionyl-[protein] = CoA + H+ + N-terminal N(alpha)-acetyl-L-methionyl-[protein].
Identifier: GO:0120518
Synonyms: peptide-methionine-alpha-N-acetyltransferase activity
Parent terms: is a protein-N-terminal amino-acid acetyltransferase activity
